Disease: primary ovarian insufficiency 3
Species: Homo sapiens
Database: Rat Genome Database disease ontology annotations
Description: A primary ovarian insufficiency characterized by the cessation of ovarian function before the age of 40 years, with amenorrhea, hypoestrogenism, and elevated serum gonadotropin concentrations that has material basis in heterozygous mutation in the FOXL2 gene on chromosome 3q22.
Identifier: DOID:0080860
Synonyms: POF3; premature ovarian failure 3
Parent terms: is a autosomal dominant disease; is a primary ovarian insufficiency
Evidence codes: EXP inferred from experiment; IAGP association of genotype and phenotype

Genes annotated directly (2):
- AGO2 (argonaute RISC catalytic component 2): IAGP from ClinVar PMID:25741868
- FOXL2 (forkhead box L2): EXP from CTD; IAGP from ClinVar; IAGP from OMIM; 3 more
